RNA Polymerase III Chain Elongation
Homo sapiens, Harmonizome dataset Reactome Pathways

Link: http://www.reactome.org/PathwayBrowser/#/R-HSA-73780
Set type: pathway
Association: protein-pathway associations from curated pathways
Measurement: association by literature curation

Genes (18):
CRCP POLR1C POLR1D POLR2E POLR2F POLR2H POLR2K POLR2L POLR3A POLR3B POLR3C POLR3D POLR3E POLR3F POLR3G POLR3GL POLR3H POLR3K
